Structure: ABalpapppp
Species: Caenorhabditis elegans
Database: Alliance of Genome Resources curated wild-type expression
Description: embryonic cell
Identifier: WBbt:0006238
Parent terms: is a embryonic cell

Genes expressed here (2):
- egl-18 (Putative transcription factor egl-18): (Nematoda Life Stage, in situ reporter) PMID:11532911
- elt-6 (Transcription factor elt-6): (Nematoda Life Stage, in situ reporter) PMID:11532911
